Organism: Homo sapiens
Source: Harmonizome dataset DisGeNET Gene-Disease Associations
Set type: disease
Association: gene-disease associations curated from genetic association studies
Measurement: genetic association by data aggregation from genome-wide association and other genetic association studies

Genes (172):
ABO, ACE, ACKR2, ADAM10, ADAMTS13, ADM, ADORA2A, ADORA2B, ALB, AMBP, ANGPT1, ANGPT2, ANPEP, APOE, APOM, AQP5, ARID5A, ARSL, AZU1, BCL2, BCL2L11, BID, BPI, BTBD8, C3AR1,
CAMP, CASP1, CASP3, CASP4, CASP5, CCL11, CCL2, CD14, CD27, CD28, CD40, CD69, CD86, CDH5, CENPC, CFB, CHRNA7, CRP, CSF3, CTSG, CXCL2, CXCL8, CXCR2, DDT, DEFA1,
DEFA3, DEFB1, DEFB4A, DEFB4B, EGF, EGLN1, EPO, F2, F2R, F3, F5, FCGR1A, FGF13, FGF2, GABPA, GAS6, HAMP, HIF1A, HLA-DRA, HLA-G, HMGB1, HMOX1, HOXD13, HPSE, HSPA1A,
HSPA1B, HSPA1L, HSPA2, HSPA4, HSPA5, IFNA2, IFNB1, IFNG, IGF1, IL10, IL15, IL17A, IL17D, IL18, IL1A, IL1B, IL1RN, IL23A, IL27, IL6, IL7, IRAK1, IRAK3, IRGM, KNG1,
LAT2, LBP, LCN2, LILRB2, LTA, MAPK1, MAPK3, MBL2, MIF, MMP10, MMP9, MYD88, MYDGF, MYLK, NDUFA2, NDUFS3, NFE2L2, NFKB1, NOS2, NOS3, NOX1, P2RX7, PC, PDCD1, PER1,
PLG, PON1, PPP6R2, PPP6R3, PROC, PROCR, PTX3, RETN, RTN1, RTN4, S1PR3, SCG2, SCN10A, SDC1, SEPTIN1, SERPINE1, SH2D1A, SIRT1, SPECC1, SPHK1, TAC1, TFPI, TGFB1, TGFBI, THBD,
TIMP1, TLR1, TLR2, TLR4, TM7SF2, TMSB4X, TNF, TNFRSF1A, TNFRSF1B, TNFRSF4, TNFRSF9, TNNI3, TRAF6, TREM1, TXN, UCP2, VEGFA, VPS51, VWF, WNT5A, XRN1, ZFYVE9

Gene set: Severe Sepsis
A sepsis that results in organ dysfunction, hypotension, or hypofusion of at least one organ. (Infectious Disease Ontology, IDO_0000637)
Link: https://www.disgenet.org/browser/0/1/0/C1719672
